microRNA set: Allograft rejection
Species: Mus musculus
Database: miEAA, KEGG mature

microRNAs (119):
- mmu-miR-126a-5p
- mmu-miR-674-5p
- mmu-miR-466p-3p
- mmu-miR-3473d
- mmu-miR-669m-3p
- mmu-miR-466l-5p
- mmu-miR-466e-3p
- mmu-miR-148b-3p
- mmu-miR-17-5p
- mmu-miR-297a-5p
- mmu-miR-466p-5p
- mmu-miR-686
- mmu-miR-5127
- mmu-miR-152-3p
- mmu-miR-3110-5p
- mmu-miR-146a-5p
- mmu-miR-1968-5p
- mmu-miR-27a-3p
- mmu-miR-21a-5p
- mmu-miR-331-3p
- mmu-miR-466k
- mmu-miR-486a-5p
- mmu-miR-493-3p
- mmu-miR-509-5p
- mmu-miR-10b-5p
- mmu-miR-150-5p
- mmu-miR-5125
- mmu-miR-291a-3p
- mmu-miR-134-5p
- mmu-miR-1198-5p
- mmu-miR-129-5p
- mmu-miR-3106-5p
- mmu-miR-223-3p
- mmu-miR-3058-5p
- mmu-miR-3074-1-3p
- mmu-let-7e-5p
- mmu-miR-743b-3p
- mmu-miR-20a-5p
- mmu-miR-3089-5p
- mmu-miR-335-5p
- mmu-miR-16-5p
- mmu-miR-466i-5p
- mmu-miR-466m-5p
- mmu-miR-10a-5p
- mmu-miR-466l-3p
- mmu-miR-142a-5p
- mmu-miR-3077-3p
- mmu-miR-294-3p
- mmu-miR-24-3p
- mmu-miR-3471
- mmu-miR-15a-5p
- mmu-miR-5101
- mmu-miR-467g
- mmu-miR-669m-5p
- mmu-miR-466d-3p
- mmu-miR-297b-5p
- mmu-miR-511-3p
- mmu-miR-296-3p
- mmu-miR-302a-3p
- mmu-miR-466o-3p
- mmu-miR-1b-5p
- mmu-miR-466n-3p
- mmu-miR-106a-5p
- mmu-miR-291a-5p
- mmu-miR-1960
- mmu-miR-105
- mmu-miR-19a-3p
- mmu-miR-3473c
- mmu-miR-148a-3p
- mmu-miR-743a-3p
- mmu-miR-181b-5p
- mmu-miR-5114
- mmu-miR-466h-5p
- mmu-miR-1224-5p
- mmu-miR-181d-5p
- mmu-miR-1195
- mmu-miR-181c-5p
- mmu-miR-466c-3p
- mmu-miR-712-5p
- mmu-miR-125b-5p
- mmu-miR-328-3p
- mmu-miR-1194
- mmu-miR-297c-5p
- mmu-miR-466e-5p
- mmu-miR-125a-5p
- mmu-miR-466a-5p
- mmu-miR-20b-5p
- mmu-miR-409-3p
- mmu-miR-466j
- mmu-miR-106b-5p
- mmu-miR-466m-3p
- mmu-miR-486b-5p
- mmu-miR-378a-3p
- mmu-miR-466n-5p
- mmu-miR-5133
- mmu-miR-504-5p
- mmu-miR-466d-5p
- mmu-miR-466a-3p
- mmu-miR-122-5p
- mmu-miR-324-3p
- mmu-miR-297b-3p
- mmu-miR-3969
- mmu-miR-1187
- mmu-miR-466b-3p
- mmu-miR-23a-3p
- mmu-miR-295-3p
- mmu-miR-23b-3p
- mmu-miR-546
- mmu-miR-181a-5p
- mmu-miR-291b-5p
- mmu-miR-331-5p
- mmu-miR-351-5p
- mmu-miR-298-5p
- mmu-miR-93-5p
- mmu-miR-302b-3p
- mmu-miR-673-3p
- mmu-miR-3475-3p
- mmu-miR-5098
- mmu-miR-302d-3p
